# Virion - Adenovirus

Organism: Homo sapiens
Source: miEAA, KEGG mature

microRNAs (64):
- hsa-miR-6780b-3p
- hsa-miR-6513-5p
- hsa-miR-376b-5p
- hsa-miR-4780
- hsa-miR-93-5p
- hsa-miR-6866-3p
- hsa-miR-4724-3p
- hsa-miR-186-5p
- hsa-miR-548b-3p
- hsa-miR-6809-3p
- hsa-miR-570-3p
- hsa-miR-7114-5p
- hsa-miR-124-3p
- hsa-miR-376c-5p
- hsa-miR-4752
- hsa-miR-188-5p
- hsa-miR-3122
- hsa-miR-1263
- hsa-miR-4753-3p
- hsa-miR-361-5p
- hsa-miR-7110-3p
- hsa-miR-6869-5p
- hsa-miR-887-5p
- hsa-miR-98-5p
- hsa-miR-3121-3p
- hsa-miR-3925-5p
- hsa-miR-8055
- hsa-miR-150-3p
- hsa-miR-4698
- hsa-miR-8056
- hsa-miR-130b-5p
- hsa-miR-4668-5p
- hsa-miR-888-5p
- hsa-miR-6817-3p
- hsa-miR-623
- hsa-miR-4709-5p
- hsa-miR-342-3p
- hsa-miR-19b-3p
- hsa-miR-496
- hsa-miR-146a-5p
- hsa-miR-6833-3p
- hsa-miR-101-3p
- hsa-miR-8081
- hsa-miR-4714-3p
- hsa-miR-181a-5p
- hsa-miR-3120-3p
- hsa-miR-6873-3p
- hsa-miR-545-3p
- hsa-miR-450a-1-3p
- hsa-miR-3156-5p
- hsa-miR-26b-5p
- hsa-miR-3913-5p
- hsa-miR-296-3p
- hsa-miR-335-5p
- hsa-miR-421
- hsa-miR-4670-3p
- hsa-miR-652-3p
- hsa-miR-520b-3p
- hsa-miR-375-3p
- hsa-miR-340-5p
- hsa-miR-3646
- hsa-miR-520e-3p
- hsa-miR-4768-5p
- hsa-miR-3691-5p
